# regulation of osteoblast proliferation

Organism: Rattus norvegicus
Source: Gene Ontology annotations
Aspect: biological process
Evidence codes: ISO sequence orthology; ISS sequence or structural similarity

Any process that modulates the frequency, rate or extent of osteoblast proliferation.

Genes annotated directly (2):
- Npr3 (natriuretic peptide receptor 3): involved in, ISS; ISO
- Rhoa (ras homolog family member A): involved in, ISO

Further genes annotated to more specific terms (27):
- Sfrp1 (secreted frizzled-related protein 1)
- Grem1 (gremlin 1, DAN family BMP antagonist)
- Sox8 (SRY-box transcription factor 8)
- Igf1r (insulin-like growth factor 1 receptor)
- Fbln5 (fibulin 5)
- Plxnb1 (plexin B1)
- Nell1 (neural EGFL like 1)
- Abl1 (ABL proto-oncogene 1, non-receptor tyrosine kinase)
- Ltf (lactotransferrin)
- Gsk3b (glycogen synthase kinase 3 beta)
- Mn1 (MN1 proto-oncogene, transcriptional regulator)
- Itgb3 (integrin subunit beta 3)
- Gata1 (GATA binding protein 1)
- Itgav (integrin subunit alpha V)
- Ccn1 (cellular communication network factor 1)
- Bcl2 (BCL2, apoptosis regulator)
- Ahr (aryl hydrocarbon receptor)
- Hpse (heparanase)
- Tmem119 (transmembrane protein 119)
- Bmp2 (bone morphogenetic protein 2)
- Atraid (all-trans retinoic acid-induced differentiation factor)
- Lrp5 (LDL receptor related protein 5)
- Eif2ak2 (eukaryotic translation initiation factor 2-alpha kinase 2)
- Ager (advanced glycosylation end product-specific receptor)
- Smad3 (SMAD family member 3)
- Gdpd2 (glycerophosphodiester phosphodiesterase domain containing 2)
- Cthrc1 (collagen triple helix repeat containing 1)

Identifier: GO:0033688
Parent terms: is a regulation of cell population proliferation
Regulates: regulates osteoblast proliferation
Child terms with annotated genes: negative regulation of osteoblast proliferation (12); positive regulation of osteoblast proliferation (15)
